Organism: Saccharomyces cerevisiae S288C
Source: Alliance of Genome Resources disease annotations
Evidence codes: IEA electronic annotation

Associated genes (1):
- NAT3 (peptide alpha-N-acetyltransferase complex B subunit NAT3): implicated via orthology, IEA based on NAA20 (Hsa)

Disease: autosomal recessive intellectual developmental disorder 73
An autosomal recessive intellectual developmental disorder that is characterized by global developmental delay with hypotonia and mildly delayed walking, impaired intellectual development with poor or absent speech, and mildly dysmorphic features and that has material basis in homozygous mutation in the NAA20 gene on chromosome 20p11.
Identifier: DOID:0081233
Synonyms: MRT73
Parent terms: is a autosomal recessive intellectual developmental disorder; is a Muscle Hypotonia
